# engulfment of apoptotic cell

Organism: Dictyostelium discoideum
Source: Gene Ontology annotations
Aspect: biological process
Evidence codes: IBA biological aspect of ancestor

The removal of the apoptotic cell by phagocytosis, by a neighboring cell or by a phagocyte.

Genes annotated directly: involved in, IBA (4):
- sibA (integrin beta A-like protein)
- sibB (type A von Willebrand factor domain-containing protein)
- sibC (type A von Willebrand factor domain-containing protein)
- sibD (hypothetical protein)

Identifier: GO:0043652
Synonyms: engulfment of apoptotic cell corpse; engulfment of cell corpse
Parent terms: is a phagocytosis, engulfment; part of apoptotic cell clearance
